# postsynaptic actin cytoskeleton

Organism: Homo sapiens
Source: miEAA, miRPathDB GO Cellular component mature

microRNAs (5):
- hsa-miR-326
- hsa-miR-605-5p
- hsa-miR-744-5p
- hsa-miR-222-3p
- hsa-miR-221-3p
